GO term: cell-cell contact zone
Species: Saccharomyces cerevisiae S288C
Database: Gene Ontology annotations
Description: Extended zone of intimate apposition between two cells containing one or more types of intercellular junctions, e.g., the intercalated disk of muscle.
Identifier: GO:0044291
Synonyms: cell cell contact zone
Parent terms: is a cell-cell junction
Aspect: cellular component
Evidence codes: IMP mutant phenotype

Genes annotated directly (1):
- FIG2 (Fig2p): is active in, IMP PMID:42059867
